Hajdu-Cheney syndrome
Rattus norvegicus, Alliance of Genome Resources disease annotations

A bone disease characterized by short stature, coarse and dysmorphic facies, bowing of the long bones, and vertebral anomalies that has material basis in heterozygous mutation in the NOTCH2 gene on chromosome 1p12.

Identifier: DOID:2736
Synonyms: acroosteolysis with osteoporosis and changes in skull and mandible; arthrodentoosteodysplasia; arthrodentoosteodysplasias; Cheney syndrome; HJCYS; multicentric osteolyses
Parent terms: is a autosomal dominant disease; is a syndrome; is a Acro-Osteolysis; is a Musculoskeletal Abnormalities
Evidence codes: IEA electronic annotation

Associated genes (1):
- Notch2 (notch receptor 2): implicated via orthology, IEA based on NOTCH2 (Hsa), Notch2 (Mmu)
